granulocyte colony-stimulating factor signaling pathway
Danio rerio, Gene Ontology annotations

The series of molecular signals initiated by the binding of the cytokine granulocyte colony-stimulating factor (G-CSF) to its receptor on the surface of a target cell, and ending with the regulation of a downstream cellular process, e.g. transcription. G-CSF binds to the receptor (CSF3R).

Identifier: GO:0038158
Synonyms: CSF3 signaling pathway; G-CSF receptor signaling pathway; G-CSF signaling pathway; granulocyte colony-stimulating factor receptor signaling pathway
Parent terms: is a cytokine-mediated signaling pathway
Aspect: biological process
Evidence codes: IBA biological aspect of ancestor; ISS sequence or structural similarity

Genes annotated directly (2):
- jagn1b (jagunal vesicle mediated transporter 1b): involved in, ISS; IBA
- jagn1a (jagunal vesicle mediated transporter 1a): involved in, ISS; IBA
